Ovis aries: curated Gene Ontology annotations (part 7 of 7)
Source: UniProt-GOA
Evidence codes: EXP inferred from experiment; IDA direct assay; IEP expression pattern; IMP mutant phenotype; IPI physical interaction; ISA sequence alignment; ISS sequence or structural similarity; NAS non-traceable author statement; ND no data; TAS traceable author statement

positive regulation of triglyceride biosynthetic process (biological process, GO:0010867)
- Plin5: involved in, ISS

positive regulation of triglyceride storage (biological process, GO:0010890)
- Plin5: involved in, ISS

positive regulation of tumor necrosis factor production (biological process, GO:0032760)
- LEP: involved in, ISS

positive regulation of type I interferon production (biological process, GO:0032481)
- GAPDH: involved in, ISS

positive regulation of type II interferon production (biological process, GO:0032729)
- IL1B: involved in, ISS
- TLR9: involved in, ISS

positive regulation of ureteric bud formation (biological process, GO:0072107)
- D3U1G0: involved in, ISS

positive regulation of urine volume (biological process, GO:0035810)
- HYAL2: involved in, ISS

positive regulation of urothelial cell proliferation (biological process, GO:0050677)
- FGF-10: involved in, ISS

positive regulation of uterine smooth muscle contraction (biological process, GO:0070474)
- OXTR: involved in, ISS

positive regulation of vascular associated smooth muscle cell proliferation (biological process, GO:1904707)
- PDGFB: involved in, ISS

positive regulation of vascular associated smooth muscle contraction (biological process, GO:1904695)
- MYLK: involved in, ISS

positive regulation of vascular endothelial growth factor receptor signaling pathway (biological process, GO:0030949)
- MT3: involved in, ISS

positive thymic T cell selection (biological process, GO:0045059)
- CD3D (T-cell surface glycoprotein CD3 delta chain): involved in, ISS

progesterone metabolic process (biological process, GO:0042448)
- CYP17A1: involved in, ISS

progesterone secretion (biological process, GO:0042701)
- INHBA: involved in, ISS

prolactin secretion (biological process, GO:0070459)
- VIP: involved in, ISS
- B2KPH2: involved in, ISS

pronephric field specification (biological process, GO:0039003)
- pax2: involved in, ISS

pronephros development (biological process, GO:0048793)
- pax2: involved in, ISS

prostaglandin biosynthetic process (biological process, GO:0001516)
- PTGS1: involved in, ISS
- PTGDS: involved in, ISS
- PTGS2: involved in, ISS

prostaglandin secretion (biological process, GO:0032310)
- LEP: involved in, ISS

proteasomal protein catabolic process (biological process, GO:0010498)
- NR1D1: involved in, ISS

protein autoprocessing (biological process, GO:0016540)
- CTSL: involved in, ISS

protein catabolic process (biological process, GO:0030163)
- CAPN3: involved in, ISS

protein destabilization (biological process, GO:0031648)
- NR1D1: involved in, ISS

protein homooligomerization (biological process, GO:0051260)
- AdipoQ: involved in, ISS

protein homotetramerization (biological process, GO:0051289)
- SHMT1: involved in, ISS
- AQP2: involved in, ISS
- AQP5: involved in, ISS
- ACACA: involved in, ISS

protein localization to Golgi apparatus (biological process, GO:0034067)
- ARL1: involved in, ISS

protein localization to membrane (biological process, GO:0072657)
- CAPN3: involved in, ISS

protein localization to nucleus (biological process, GO:0034504)
- YWHAE: involved in, ISS

protein maturation (biological process, GO:0051604)
- CLN5: involved in, ISS

protein phosphorylation (biological process, GO:0006468)
- YWHAZ: involved in, ISS
- CSNK1A1: involved in, ISS
- PDGFB: involved in, ISS

protein stabilization (biological process, GO:0050821)
- MT3: involved in, ISS
- GAPDH: involved in, ISS
- CLU: involved in, ISS

protein transport (biological process, GO:0015031)
- CD3G: involved in, ISS

protein ubiquitination (biological process, GO:0016567)
- Fbxl21: involved in, ISS

protein-containing complex assembly (biological process, GO:0065003)
- CAPN3: involved in, ISS
- SLC2A1: involved in, ISS
- B5AFM5: involved in, ISS

proteoglycan biosynthetic process (biological process, GO:0030166)
- BMPR-IB: involved in, ISS
- A8VTF3: involved in, ISS
- BMPR2: involved in, ISS

proteolysis (biological process, GO:0006508)
- F9: involved in, ISS
- CAPN3: involved in, ISS
- B5AFM5: involved in, ISS
- ACR: involved in, IDA PMID:12782300

proton motive force-driven ATP synthesis (biological process, GO:0015986)
- MT-ATP6: involved in, ISS
- ATP5MC1: involved in, ISS

proton transmembrane transport (biological process, GO:1902600)
- UCP1: involved in, IDA PMID:26038550
- MT-ATP6: involved in, ISS
- ATP5MC1: involved in, ISS

quercetin catabolic process (biological process, GO:1901733)
- LCT: involved in, ISS

rRNA metabolic process (biological process, GO:0016072)
- MYC: acts upstream of, ISS

reactive oxygen species metabolic process (biological process, GO:0072593)
- SOD1: involved in, ISS
- PDGFB: involved in, ISS

receptor catabolic process (biological process, GO:0032801)
- TGFB1: involved in, ISS

receptor guanylyl cyclase signaling pathway (biological process, GO:0007168)
- NPPC: involved in, ISS
- NPPA: involved in, ISS
- NPPB: involved in, ISS

receptor internalization (biological process, GO:0031623)
- ITGB2: involved in, ISS
- CAV1: involved in, ISS
- ITGB1: involved in, ISS

regulated exocytosis (biological process, GO:0045055)
- CRHBP: involved in, ISS

regulation of B cell differentiation (biological process, GO:0045577)
- TLR9: involved in, ISS

regulation of DNA-templated transcription (biological process, GO:0006355)
- MYC: involved in, ISS
- D3U1G0: involved in, ISS

regulation of ERK1 and ERK2 cascade (biological process, GO:0070372)
- YWHAZ: involved in, ISS

regulation of G protein-coupled receptor signaling pathway (biological process, GO:0008277)
- ADCYAP1: involved in, ISS

regulation of NMDA receptor activity (biological process, GO:2000310)
- CRHBP: involved in, ISS
- CRH: involved in, IDA PMID:12895416

regulation of acute inflammatory response (biological process, GO:0002673)
- DNASE1: involved in, ISS PMID:29191910

regulation of alternative mRNA splicing, via spliceosome (biological process, GO:0000381)
- MYOD1: involved in, ISS PMID:9525963

regulation of angiogenesis (biological process, GO:0045765)
- LEP: involved in, ISS

regulation of apoptotic process (biological process, GO:0042981)
- MYC: involved in, ISS

regulation of appetite (biological process, GO:0032098)
- SCT: involved in, ISS

regulation of blood pressure (biological process, GO:0008217)
- PTGS1: involved in, ISS
- NPPA: involved in, ISS
- PTGS2: involved in, ISS

regulation of bone remodeling (biological process, GO:0046850)
- LEP: involved in, ISS
- Q7M3F8 (Cocaine- and amphetamine-regulated transcript protein): involved in, ISS

regulation of branch elongation involved in ureteric bud branching (biological process, GO:0072095)
- D3U1G0: involved in, ISS

regulation of brown fat cell differentiation (biological process, GO:0090335)
- LEP: involved in, ISS

regulation of canonical NF-kappaB signal transduction (biological process, GO:0043122)
- CAPN3: involved in, ISS
- B5AFM5: involved in, ISS
- SQSTM1: involved in, ISS

regulation of cell adhesion (biological process, GO:0030155)
- STAT5A: involved in, ISS
- CXCL8: involved in, ISS

regulation of cell cycle (biological process, GO:0051726)
- LEP: involved in, ISS

regulation of cell migration (biological process, GO:0030334)
- SST: involved in, ISS

regulation of cell population proliferation (biological process, GO:0042127)
- GHRL: involved in, ISS
- TGFB2: involved in, ISS
- CLU: involved in, ISS
- PF4: involved in, ISS

regulation of cell shape (biological process, GO:0008360)
- LPAR1: involved in, ISS

regulation of cell-cell adhesion (biological process, GO:0022407)
- SFN: involved in, ISS

regulation of cellular response to stress (biological process, GO:0080135)
- CRHBP: involved in, ISS

regulation of circadian rhythm (biological process, GO:0042752)
- NR1D1: involved in, ISS
- BHLHE40: involved in, ISS

regulation of circadian sleep/wake cycle (biological process, GO:0042749)
- NR1D1: involved in, ISS

regulation of circadian sleep/wake cycle, sleep (biological process, GO:0045187)
- PTGDS: involved in, ISS
- ADRB1: involved in, ISS

regulation of collagen catabolic process (biological process, GO:0010710)
- ITGB1: involved in, ISS

regulation of corticosterone secretion (biological process, GO:2000852)
- CRHR1: involved in, ISS

regulation of corticotropin secretion (biological process, GO:0051459)
- CRHBP: involved in, ISS

regulation of cytokine production involved in inflammatory response (biological process, GO:1900015)
- LEP: involved in, ISS

regulation of defense response to virus by host (biological process, GO:0050691)
- IL1B: involved in, TAS PMID:16428625
- IL1b: involved in, TAS PMID:16428625

regulation of endothelial cell proliferation (biological process, GO:0001936)
- LEP: involved in, ISS

regulation of endothelial tube morphogenesis (biological process, GO:1901509)
- FGF1: involved in, ISS

regulation of epidermal cell division (biological process, GO:0010482)
- SFN: involved in, ISS

regulation of epithelial cell differentiation (biological process, GO:0030856)
- STAT5A: involved in, ISS

regulation of fat cell differentiation (biological process, GO:0045598)
- NR1D1: involved in, ISS

regulation of fertilization (biological process, GO:0080154)
- RNASE10: involved in, ISS

regulation of follicle-stimulating hormone secretion (biological process, GO:0046880)
- INHBA: involved in, ISS
- GNRH1: involved in, IMP PMID:7772235

regulation of glucagon secretion (biological process, GO:0070092)
- IL6: involved in, ISS

regulation of gluconeogenesis (biological process, GO:0006111)
- FBP1: involved in, ISS

regulation of glucose metabolic process (biological process, GO:0010906)
- AdipoQ: involved in, ISS

regulation of inflammatory response (biological process, GO:0050727)
- AHSG: involved in, ISS

regulation of insulin secretion (biological process, GO:0050796)
- IL6: involved in, ISS
- GCG: involved in, ISS

regulation of insulin secretion involved in cellular response to glucose stimulus (biological process, GO:0061178)
- NR1D1: involved in, ISS

regulation of insulin-like growth factor receptor signaling pathway (biological process, GO:0043567)
- IGFBP2: involved in, ISS

regulation of integrin-mediated signaling pathway (biological process, GO:2001044)
- TIMP1: involved in, ISS

regulation of intracellular pH (biological process, GO:0051453)
- CA2: involved in, ISS

regulation of keratinocyte apoptotic process (biological process, GO:1902172)
- ZFP36: involved in, ISS

regulation of keratinocyte differentiation (biological process, GO:0045616)
- ZFP36: involved in, ISS

regulation of keratinocyte proliferation (biological process, GO:0010837)
- ZFP36: involved in, ISS

regulation of lipid metabolic process (biological process, GO:0019216)
- NR1D1: involved in, ISS

regulation of luteinizing hormone secretion (biological process, GO:0033684)
- GNRH1: involved in, IMP PMID:7772235

regulation of lymphocyte apoptotic process (biological process, GO:0070228)
- CD3G: involved in, ISS

regulation of mRNA stability (biological process, GO:0043488)
- ZFP36: involved in, ISS

regulation of metanephric nephron tubule epithelial cell differentiation (biological process, GO:0072307)
- pax2: involved in, ISS

regulation of metanephros size (biological process, GO:0035566)
- pax2: involved in, ISS

regulation of mitochondrial membrane permeability (biological process, GO:0046902)
- Q9MZS6: involved in, ISS

regulation of mitochondrial membrane potential (biological process, GO:0051881)
- Q9MZS6: involved in, ISS

regulation of mitotic cell cycle (biological process, GO:0007346)
- DYNLT3: involved in, ISS

regulation of monoatomic anion transport (biological process, GO:0044070)
- CA2: involved in, ISS

regulation of muscle cell differentiation (biological process, GO:0051147)
- IGF2: involved in, ISS

regulation of natural killer cell activation (biological process, GO:0032814)
- LEP: involved in, ISS

regulation of natural killer cell mediated cytotoxicity (biological process, GO:0042269)
- LEP: involved in, ISS

regulation of natural killer cell proliferation (biological process, GO:0032817)
- LEP: involved in, ISS

regulation of neuroinflammatory response (biological process, GO:0150077)
- PTGS2: involved in, ISS

regulation of neuron differentiation (biological process, GO:0045664)
- D3U1G0: involved in, ISS
- YWHAG: involved in, ISS

regulation of neutrophil mediated cytotoxicity (biological process, GO:0070948)
- DNASE1: involved in, ISS PMID:29191910

regulation of nitric-oxide synthase activity (biological process, GO:0050999)
- LEP: involved in, ISS

regulation of protein localization (biological process, GO:0032880)
- SFN: involved in, ISS
- ADCYAP1: involved in, IDA PMID:9603988
- YWHAG: involved in, ISS

regulation of reactive oxygen species biosynthetic process (biological process, GO:1903426)
- UCP1: involved in, ISS

regulation of response to food (biological process, GO:0032095)
- GHRL: involved in, ISS

regulation of signaling receptor activity (biological process, GO:0010469)
- CGA: involved in, ISS

regulation of single stranded viral RNA replication via double stranded DNA intermediate (biological process, GO:0045091)
- CXCL8: involved in, ISS

regulation of sodium ion transport (biological process, GO:0002028)
- ATP1A1: involved in, ISS

regulation of somatic stem cell population maintenance (biological process, GO:1904672)
- MYC: involved in, ISS

regulation of steroid metabolic process (biological process, GO:0019218)
- STAT5A: involved in, ISS

regulation of synaptic plasticity (biological process, GO:0048167)
- SCT: involved in, ISS
- OXTR: involved in, ISS
- YWHAG: involved in, ISS

regulation of telomere maintenance (biological process, GO:0032204)
- MYC: involved in, ISS

regulation of thalamus size (biological process, GO:0090067)
- Q9GMA5 (Transporter): involved in, ISS

regulation of transcription by RNA polymerase II (biological process, GO:0006357)
- INHBA: involved in, ISS

regulation of transforming growth factor beta2 production (biological process, GO:0032909)
- TGFB2: involved in, ISS

regulation of tumor necrosis factor production (biological process, GO:0032680)
- ZFP36: involved in, ISS

regulation of type B pancreatic cell proliferation (biological process, GO:0061469)
- NR1D1: involved in, ISS

release of cytochrome c from mitochondria (biological process, GO:0001836)
- Q9MZS6: involved in, ISS

removal of superoxide radicals (biological process, GO:0019430)
- MT3: involved in, ISS
- MB: involved in, ISS
- SOD1: involved in, ISS

renal D-glucose absorption (biological process, GO:0035623)
- SLC5A1: involved in, ISS

renal water absorption (biological process, GO:0070295)
- HYAL2: involved in, ISS

renal water transport (biological process, GO:0003097)
- AQP1: involved in, ISS

respiratory chain complex IV assembly (biological process, GO:0008535)
- MT-CO3: involved in, ISS

response to L-arginine (biological process, GO:1903576)
- INS: involved in, ISS

response to activity (biological process, GO:0014823)
- IL6: involved in, ISS
- GCG: involved in, ISS

response to calcium ion (biological process, GO:0051592)
- CAPN3: involved in, ISS

response to cholesterol (biological process, GO:0070723)
- TGFB1: involved in, ISS

response to copper ion (biological process, GO:0046688)
- IL1A: involved in, ISS

response to endoplasmic reticulum stress (biological process, GO:0034976)
- CFTR: involved in, ISS

response to estradiol (biological process, GO:0032355)
- TGFB1: involved in, ISS

response to estrogen (biological process, GO:0043627)
- GHRL: involved in, ISS

response to external biotic stimulus (biological process, GO:0043207)
- OXT: involved in, ISS

response to food (biological process, GO:0032094)
- GAS: involved in, ISS
- OXT: involved in, ISS
- GAST: involved in, ISS

response to glucocorticoid (biological process, GO:0051384)
- IL10: involved in, ISS

response to glucose (biological process, GO:0009749)
- LPL: involved in, ISS
- AdipoQ: involved in, ISS

response to growth hormone (biological process, GO:0060416)
- C5IJA6 (RAC-alpha serine/threonine-protein kinase): involved in, ISS
- B3GS77: involved in, ISS

response to heat (biological process, GO:0009408)
- PSIP1: involved in, ISS

response to hormone (biological process, GO:0009725)
- GHRL: involved in, ISS

response to hypoxia (biological process, GO:0001666)
- MT3: involved in, ISS
- TGF-beta 3: involved in, ISS
- TGFB3: involved in, ISS

response to insulin (biological process, GO:0032868)
- IGFBP-3: involved in, ISS
- IGFBP2: involved in, ISS
- IGFBP3: involved in, ISS

response to insulin-like growth factor stimulus (biological process, GO:1990418)
- C5IJA6: involved in, ISS

response to interferon-alpha (biological process, GO:0035455)
- IFNAR2: involved in, ISS

response to interferon-beta (biological process, GO:0035456)
- IFNAR2: involved in, ISS

response to interleukin-1 (biological process, GO:0070555)
- CHI3L1: involved in, ISS

response to interleukin-6 (biological process, GO:0070741)
- CHI3L1: involved in, ISS

response to leptin (biological process, GO:0044321)
- NR1D1: involved in, ISS

response to lipopolysaccharide (biological process, GO:0032496)
- SLPI: involved in, ISS
- IFNAR1: involved in, ISS

response to mechanical stimulus (biological process, GO:0009612)
- CHI3L1: involved in, ISS
- OXT: involved in, ISS

response to molecule of bacterial origin (biological process, GO:0002237)
- IL10: involved in, ISS

response to muscle activity (biological process, GO:0014850)
- CAPN3: involved in, ISS
- B5AFM5: involved in, ISS

response to nutrient levels (biological process, GO:0031667)
- SCT: involved in, ISS
- UCP1: involved in, ISS

response to oxidative stress (biological process, GO:0006979)
- PSIP1: involved in, ISS

response to progesterone (biological process, GO:0032570)
- TGFB1: involved in, ISS
- TGF-beta 3: involved in, ISS
- TGFB2: involved in, ISS
- TGFB3: involved in, ISS

response to radiation (biological process, GO:0009314)
- MYC: involved in, ISS
- TXN: involved in, ISS

response to reactive oxygen species (biological process, GO:0000302)
- HYAL2: involved in, ISS

response to starvation (biological process, GO:0042594)
- ZFP36: involved in, ISS

response to temperature stimulus (biological process, GO:0009266)
- UCP1: involved in, ISS

response to tumor necrosis factor (biological process, GO:0034612)
- AdipoQ: involved in, ISS
- CHI3L1: involved in, ISS

response to virus (biological process, GO:0009615)
- HYAL2: involved in, ISS in interaction with taxon 11746

response to wounding (biological process, GO:0009611)
- TGFB1: involved in, ISS
- INHBB: involved in, ISS
- TGFB2: involved in, ISS
- PDGFB: involved in, ISS
- ZFP36: involved in, ISS

response to xenobiotic stimulus (biological process, GO:0009410)
- MYC: involved in, ISS

retinal pigment epithelium development (biological process, GO:0003406)
- pax2: involved in, ISS

retinoid metabolic process (biological process, GO:0001523)
- ALDH1A1: involved in, ISS

retinol metabolic process (biological process, GO:0042572)
- CYP1A1: involved in, ISS

retrograde transport, endosome to Golgi (biological process, GO:0042147)
- ARL1: involved in, ISS
- CLN5: involved in, ISS

roof of mouth development (biological process, GO:0060021)
- INHBA: involved in, ISS
- TFAP2A: involved in, ISS

salivary gland morphogenesis (biological process, GO:0007435)
- TGFB1: involved in, ISS PMID:18080134; involved in, ISS
- TGF-beta 3: involved in, ISS
- TGFB2: involved in, ISS
- TGFB3: involved in, ISS

sarcomere organization (biological process, GO:0045214)
- CAPN3: involved in, ISS
- B5AFM5: involved in, ISS

self proteolysis (biological process, GO:0097264)
- CAPN3: involved in, ISS
- B5AFM5: involved in, ISS

semaphorin-plexin signaling pathway (biological process, GO:0071526)
- MET: involved in, ISS

sensory perception of sound (biological process, GO:0007605)
- TFAP2A: involved in, ISS

serine import into mitochondrion (biological process, GO:0140300)
- SFXN1: involved in, ISS

sexual reproduction (biological process, GO:0019953)
- LEP: involved in, ISS
- TNP1: involved in, ISS

signal transduction (biological process, GO:0007165)
- YWHAZ: involved in, ISS
- TGFB2: involved in, ISS
- Q4JH23 (Fibroblast growth factor): involved in, ISS

signaling (biological process, GO:0023052)
- TGFB2: involved in, ISS

single fertilization (biological process, GO:0007338)
- ACR: involved in, ISS

single strand break repair (biological process, GO:0000012)
- TNP1: involved in, ISS

skeletal muscle fiber development (biological process, GO:0048741)
- CAV2: involved in, ISS

skeletal muscle satellite cell migration (biological process, GO:1902766)
- C5IJ99 (RHOA): involved in, ISS

skeletal muscle tissue development (biological process, GO:0007519)
- D3U1G0: involved in, ISS
- MYOD1: involved in, ISS; involved in, ISS PMID:14762206

sno(s)RNA catabolic process (biological process, GO:0016077)
- NUDT16: involved in, ISS

social behavior (biological process, GO:0035176)
- OXTR: involved in, ISS

sodium ion homeostasis (biological process, GO:0055078)
- GH: involved in, IMP PMID:3819633
- SCNN1B: involved in, ISS
- A0FJ27: involved in, IMP PMID:3819633
- A4GX94: involved in, IMP PMID:3819633
- Q2V0C8: involved in, IMP PMID:3819633
- A7UIY9: involved in, IMP PMID:3819633
- Q71VP3: involved in, IMP PMID:3819633
- A4GX92: involved in, IMP PMID:3819633
- Q95205: involved in, IMP PMID:3819633
- G3CI04: involved in, IMP PMID:3819633
- A4GX93: involved in, IMP PMID:3819633
- GH1: involved in, IMP PMID:3819633

sodium ion transmembrane transport (biological process, GO:0035725)
- SCNN1B: involved in, ISS

sperm DNA condensation (biological process, GO:0035092)
- TNP1: involved in, ISS

sperm capacitation (biological process, GO:0048240)
- CFTR: involved in, ISS

spermatid development (biological process, GO:0007286)
- TNP1: involved in, ISS

spermatid nucleus elongation (biological process, GO:0007290)
- TNP1: involved in, ISS

spermatogenesis (biological process, GO:0007283)
- ASZ1: involved in, ISS

sphingolipid biosynthetic process (biological process, GO:0030148)
- HACD1: involved in, ISS

stem cell differentiation (biological process, GO:0048863)
- pax2: involved in, ISS

steroid metabolic process (biological process, GO:0008202)
- CYP17A1: involved in, ISS

striated muscle cell differentiation (biological process, GO:0051146)
- MYOD1: involved in, ISS PMID:17028574

sulfate transmembrane transport (biological process, GO:1902358)
- SLC26A2: involved in, ISS

superoxide metabolic process (biological process, GO:0006801)
- Q9N175: involved in, ISS

symbiont entry into host cell (biological process, GO:0046718)
- HYAL2: involved in, ISS

synaptic transmission, dopaminergic (biological process, GO:0001963)
- CRHBP: involved in, ISS
- CRH: involved in, IDA PMID:12895416

temperature homeostasis (biological process, GO:0001659)
- MC5R: involved in, ISS

tetrahydrofolate metabolic process (biological process, GO:0046653)
- SHMT1: involved in, IDA PMID:7607226; involved in, ISS

thymus development (biological process, GO:0048538)
- FGF-10: involved in, ISS
- D3U1G0: involved in, ISS

thyroid gland development (biological process, GO:0030878)
- D3U1G0: involved in, ISS

thyroid hormone catabolic process (biological process, GO:0042404)
- DIO3: involved in, ISS

thyroid-stimulating hormone signaling pathway (biological process, GO:0038194)
- TSHR: involved in, ISS

toll-like receptor 8 signaling pathway (biological process, GO:0034158)
- MYD88: involved in, ISS

toxin metabolic process (biological process, GO:0009404)
- ARL1: involved in, ISS

transducin-mediated opsin signaling pathway (biological process, GO:0141190)
- RHO: involved in, ISS

transepithelial water transport (biological process, GO:0035377)
- CFTR: involved in, ISS
- AQP1: involved in, ISS

transforming growth factor beta receptor signaling pathway (biological process, GO:0007179)
- TGFB1: involved in, ISS PMID:18593713; involved in, ISS
- MSTN: involved in, ISS
- TGF-beta 3: involved in, ISS
- TGFB2: involved in, ISS
- TGFB3: involved in, ISS

transposable element silencing (biological process, GO:0010526)
- ASZ1: involved in, ISS

trigeminal nerve development (biological process, GO:0021559)
- TFAP2A: involved in, ISS

triglyceride catabolic process (biological process, GO:0019433)
- LPL: involved in, ISS

triglyceride-rich lipoprotein particle clearance (biological process, GO:0071830)
- APOE: involved in, ISS

trophoblast giant cell differentiation (biological process, GO:0060707)
- HAND1 (Heart- and neural crest derivatives-expressed protein 1): involved in, ISS

tube formation (biological process, GO:0035148)
- VEGFA: involved in, ISS

tumor necrosis factor-mediated signaling pathway (biological process, GO:0033209)
- STAT1: involved in, ISS

type I interferon-mediated signaling pathway (biological process, GO:0060337)
- IFNAR2: involved in, ISS
- IFNAR1: involved in, ISS

type II interferon production (biological process, GO:0032609)
- IL12A: involved in, IDA PMID:12133628
- IL12B: involved in, IDA PMID:12133628

type II interferon-mediated signaling pathway (biological process, GO:0060333)
- STAT1: involved in, ISS

unsaturated fatty acid biosynthetic process (biological process, GO:0006636)
- SCD: involved in, ISS

urea transmembrane transport (biological process, GO:0071918)
- SLC14A1: involved in, ISS

ureter development (biological process, GO:0072189)
- pax2: involved in, ISS

ureter maturation (biological process, GO:0035799)
- pax2: involved in, ISS

ureteric bud development (biological process, GO:0001657)
- D3U1G0: involved in, ISS

urogenital system development (biological process, GO:0001655)
- pax2: involved in, ISS

urothelial cell proliferation (biological process, GO:0050674)
- FGF-10: involved in, ISS

vascular endothelial growth factor production (biological process, GO:0010573)
- IL1B: involved in, ISS
- IL6: involved in, ISS
- TNF: involved in, ISS

very long-chain fatty acid biosynthetic process (biological process, GO:0042761)
- HACD1: involved in, ISS

very-low-density lipoprotein particle clearance (biological process, GO:0034447)
- APOE: involved in, ISS

vesicle fusion (biological process, GO:0006906)
- CAV2: involved in, ISS PMID:12743374

vestibulocochlear nerve formation (biological process, GO:0021650)
- pax2: involved in, ISS

water transport (biological process, GO:0006833)
- AQP2: involved in, ISS
- AQP5: involved in, ISS
- AQP1: involved in, ISS
- MIP: involved in, ISS

white fat cell differentiation (biological process, GO:0050872)
- FABP4: involved in, ISS

wound healing (biological process, GO:0042060)
- FGF-10: involved in, ISS
- KRT15: involved in, ISS

wound healing, spreading of cells (biological process, GO:0044319)
- C5IJ99: involved in, ISS

zinc ion transport (biological process, GO:0006829)
- MT3: involved in, ISS

zymogen activation (biological process, GO:0031638)
- F9: involved in, ISS
- CTSL: involved in, ISS
